DNA-templated transcription (GO:0006351)
Mus musculus, miEAA, GO Annotations indirect mature

microRNAs (210):
mmu-miR-23b-3p, mmu-miR-450b-5p, mmu-miR-301b-3p, mmu-miR-340-5p, mmu-miR-139-5p, mmu-miR-200a-3p, mmu-miR-467g, mmu-miR-466p-3p, mmu-miR-5125, mmu-miR-376c-3p, mmu-miR-34b-5p, mmu-miR-17-5p, mmu-miR-1983, mmu-miR-126a-3p, mmu-miR-1a-3p, mmu-miR-1896, mmu-miR-466a-5p, mmu-miR-7b-5p, mmu-miR-758-3p, mmu-miR-466k, mmu-miR-143-3p, mmu-miR-412-3p, mmu-miR-677-5p, mmu-miR-667-3p, mmu-miR-466b-3p,
mmu-miR-9-5p, mmu-miR-466o-3p, mmu-miR-532-5p, mmu-miR-511-3p, mmu-miR-10a-5p, mmu-miR-378a-3p, mmu-miR-466e-5p, mmu-miR-382-5p, mmu-miR-669f-3p, mmu-miR-344f-5p, mmu-miR-15a-5p, mmu-miR-145a-5p, mmu-miR-23a-3p, mmu-miR-3057-3p, mmu-miR-1955-5p, mmu-miR-669m-3p, mmu-miR-324-3p, mmu-miR-10b-5p, mmu-miR-3065-5p, mmu-miR-3064-5p, mmu-miR-207, mmu-miR-339-5p, mmu-miR-140-5p, mmu-miR-690, mmu-miR-29a-3p,
mmu-miR-1199-5p, mmu-miR-466a-3p, mmu-miR-297b-3p, mmu-miR-452-3p, mmu-miR-466f-3p, mmu-miR-682, mmu-miR-3473c, mmu-miR-1955-3p, mmu-miR-1894-5p, mmu-let-7b-5p, mmu-miR-466i-5p, mmu-miR-876-3p, mmu-miR-291b-3p, mmu-miR-1912-3p, mmu-miR-20a-5p, mmu-miR-743a-3p, mmu-miR-292a-5p, mmu-miR-717, mmu-miR-1195, mmu-miR-5135, mmu-miR-466i-3p, mmu-miR-185-5p, mmu-miR-434-3p, mmu-miR-466m-3p, mmu-miR-223-3p,
mmu-miR-3085-3p, mmu-miR-125a-5p, mmu-miR-290a-5p, mmu-miR-30c-5p, mmu-miR-466f, mmu-miR-297b-5p, mmu-miR-1187, mmu-miR-329-3p, mmu-miR-29b-3p, mmu-miR-680, mmu-miR-200c-3p, mmu-miR-466c-3p, mmu-miR-466e-3p, mmu-miR-24-3p, mmu-miR-103-3p, mmu-miR-709, mmu-miR-7a-5p, mmu-miR-495-3p, mmu-miR-181a-5p, mmu-miR-5098, mmu-miR-3082-3p, mmu-miR-351-5p, mmu-miR-200b-3p, mmu-miR-3110-5p, mmu-miR-342-3p,
mmu-miR-155-5p, mmu-miR-16-5p, mmu-miR-148a-3p, mmu-miR-425-5p, mmu-miR-221-3p, mmu-miR-1981-5p, mmu-miR-153-3p, mmu-miR-466n-5p, mmu-miR-1b-5p, mmu-miR-142a-5p, mmu-miR-466l-5p, mmu-miR-320-3p, mmu-miR-326-3p, mmu-miR-5113, mmu-miR-136-5p, mmu-miR-19b-3p, mmu-miR-1906, mmu-miR-206-3p, mmu-miR-686, mmu-miR-146a-5p, mmu-miR-452-5p, mmu-miR-3473a, mmu-miR-199a-3p, mmu-miR-26a-5p, mmu-miR-466l-3p,
mmu-miR-759, mmu-miR-451a, mmu-miR-804, mmu-miR-3078-5p, mmu-miR-190a-5p, mmu-miR-148b-3p, mmu-miR-146b-5p, mmu-miR-3087-3p, mmu-miR-210-3p, mmu-miR-669b-5p, mmu-miR-665-3p, mmu-miR-5101, mmu-miR-466n-3p, mmu-miR-208b-3p, mmu-miR-1946a, mmu-miR-129-2-3p, mmu-miR-128-3p, mmu-miR-546, mmu-miR-203-5p, mmu-miR-137-3p, mmu-miR-107-3p, mmu-miR-30a-5p, mmu-miR-92a-3p, mmu-miR-449a-5p, mmu-miR-297c-5p,
mmu-miR-138-5p, mmu-miR-323-3p, mmu-miR-1251-5p, mmu-miR-1971, mmu-miR-466d-3p, mmu-miR-344e-3p, mmu-miR-129-5p, mmu-miR-3089-5p, mmu-miR-188-3p, mmu-miR-300-3p, mmu-miR-152-3p, mmu-miR-882, mmu-miR-3082-5p, mmu-miR-374b-5p, mmu-miR-297a-5p, mmu-miR-5114, mmu-miR-694, mmu-miR-541-5p, mmu-miR-3102-3p, mmu-miR-208a-3p, mmu-miR-155-3p, mmu-miR-222-3p, mmu-miR-3095-5p, mmu-miR-125b-5p, mmu-miR-375-3p,
mmu-miR-743b-3p, mmu-miR-122-5p, mmu-miR-1198-5p, mmu-miR-27b-3p, mmu-miR-363-3p, mmu-miR-875-5p, mmu-miR-208a-5p, mmu-miR-1194, mmu-miR-125b-2-3p, mmu-miR-362-3p, mmu-miR-139-3p, mmu-miR-1192, mmu-miR-410-3p, mmu-miR-669d-5p, mmu-miR-150-5p, mmu-miR-24-2-5p, mmu-miR-124-3p, mmu-miR-1960, mmu-miR-3470b, mmu-miR-706, mmu-miR-30e-5p, mmu-miR-466d-5p, mmu-miR-3109-3p, mmu-miR-466p-5p, mmu-miR-467f,
mmu-miR-1928, mmu-miR-132-3p, mmu-miR-377-3p, mmu-miR-201-5p, mmu-miR-126a-5p, mmu-miR-344d-3p, mmu-miR-298-5p, mmu-miR-129-1-3p, mmu-miR-1931, mmu-let-7c-5p
